Organism: Mus musculus
Source: Enrichr library Allen Brain Atlas
Set type: genes expressed above or below the brain average in a brain structure
Resource: http://www.brain-map.org/

Up-regulated or higher (301):
Abcb10, Abtb2, Acadsb, Adamts16, Adap2, Agtr2, Als2, Ankfn1, Ankrd22, Ankrd53, Ankrd60, Anxa9, Appl2, Aqp1, Arfip1, Arg2, Arhgap5, Arhgef19, Arl13a, Asb17, Asph, Aste1, Atad2b, Atf1, Atp1a4,
B9d1, Baz2b, Birc7, Bnc2, Bphl, Bpifa2, Bpifb2, C12ORF45, C12ORF65, C14ORF159, C14ORF39, C16ORF95, C17ORF97, C19ORF57, C1ORF100, C1ORF158, C2ORF82, C3ORF20, C5ORF47, C7ORF55, C9ORF9, Ca7, Cabyr, Card9, Casq2,
Catsper2, Ccdc14, Ccr7, Cd300c, Cdh15, Cep295nl, Cfap263, Cfd, Cgrrf1, Chd7, Chn2, Chst2, Chtf18, Cidec, CLCA4, Cldn14, Clec14a, Clic3, Cmc1, Cnot2, Cog7, Col18a1, Coq10a, Dbi, Dcst1,
Ddo, Dipk1c, Dmc1, Dnaaf19, Dtna, Eci2, Efs, Elf4, Elovl7, Emx2, En2, Epha2, Erbb3, Erbin, Esrrb, Esrrg, Exph5, F5, F9, Fam111a, Fam185a, Fam91a1, Fbxo24, Fbxo40, Fcgbp,
Fhad1, Fkbp7, Fndc8, Foxa2, Foxf1, Garin1b, Gbgt1, Gen1, Gfer, Gli2, Gltpd2, Glud1, Gng13, Gng5, Golim4, Gp1ba, Gp2, Gpat3, Gpr119, Gpr39, Gprc5c, Grid2, Grin2c, Gsx2, H2aj,
Has1, Has3, Hccs, Helq, Hey2, Hhatl, Higd1b, Hinfp, Hmgxb4, Hnf1a, Hoxd8, Icmt, Il12rb2, Il17re, Ino80c, Ints2, Iqcf5, Itgb1bp2, Itgb2, Itgb3bp, Jpt2, Kazald1, Kdelr2, KIAA2026, Kirrel1,
Lhx1, LOC100132146, LOC100507656, LOC101928991, Lrrc1, Lrrc10b, Lrrc18, Lrrc8a, Ly6d, Lypd4, Mad2l1bp, Mmp24, Mmp20, Mocos, Mpp7, Mpzl1, Mrgprd, Mrm1, Mtnr1b, Myom2, Mzt1, Ndufs6, Nectin4, Neurod1, Nog,
Nop10, Nprl3, Nr0b1, Nr0b2, Nsl1, Nup37, Ofd1, Ogdhl, Ogg1, Olfm4, Or1m1, Or51b6, Or8i2, Pabir2, Pals1, Pbx1, Pcdhgb7, Pcgf5, Pck1, Pcolce2, Pcp2, Pde12, Pde6h, Pear1, Pgm3,
Pigm, Pjvk, Plaat1, Pou4f2, Ppig, Prox2, Prps2, Prr15, Prss41, Ptgfr, Ptprc, Qrsl1, R3hdml, Rab38, Rac2, Rbak, Renbp, Rftn2, Rgs13, Rhbg, Riiad1, Rilp, Rlim, Rpusd4, Runx2,
S100a1, Saxo2, Saxo6, Scarf1, Sdr9c7, Sec14l3, Sema3b, Serpina9, Serpini2, Shisal2b, Shroom4, Slc10a1, Slc16a8, Slc22a4, Slc24a5, Slc25a13, Slc26a1, Slc30a5, Slc31a1, Rft1, Smc1a, Spata22, Spatc1, Sprr3, Spry4,
Stard9, Steap4, Stk17b, Stk24, Stk36, Sun3, Sun5, Tacr2, Taf7l, Tatdn3, Tifa, Timm8a1, Timp4, Tjp2, Tmem154, Tnfsf13b, Treml2, Trim14, Trim17, Trim45, Tsen15, Tsnaxip1, Ttf2, Uaca, Ubtd1,
Unc13d, Unc45b, Vegfd, Vgll1, Vwc2, Wdr36, Wdr59, Wnt3, Xpo4, Yif1a, Yipf6, Zbbx, Zbtb44, Zcchc4, Zcwpw2, Zdhhc1, Zfp354c, Zfp62, Zic2, ZNF175, ZNF449, ZNF454, ZNF558, ZNF585A, ZNF658,
Zpbp

Down-regulated or lower (300):
Galntl6, Cpne4, Tro, S100a10, Nck2, Ogfod1, Ankrd10, Arpc1a, B3galnt1, Cish, Usp29, Ppp1r14c, Commd10, Pde4b, Nadsyn1, Ube2k, Hyal1, Ly6h, P2ry12, Pja1, Zdhhc2, Tmem79, Cd1d1, Cadm1, St6galnac5,
Senp7, Fmo1, Mboat7, Mcfd2, Atp6ap1, Vgf, Lancl1, Rasgrp2, Tlr9, Lrrc42, Kif15, Enpp3, Rpl3l, Casd1, Zcchc18, Naca, Tacr3, Dhx30, Rnase9, Eif4enif1, Cenpm, Bcl3, Ncapg, Npy, Dmwd,
Syn2, Arpc3, Ascl1, Cer1, P2ry10, Cbln2, Erc2, Tmeff2, Gps1, Lsm10, Rps21, Itm2c, Cryl1, Arhgdia, Pam, Ca8, Ap2a2, Wsb1, Rpl27a, Arl6, Dynll1, Rpl30, S100pbp, Map6d1, Ssh3,
Ano2, Wdr6, Snx3, Entpd1, Set, Mtmr10, Cartpt, Utp18, Rbbp9, Psme1, Vps11, Thnsl2, St8sia3, Acp2, Lctl, Sema5a, Rps14, Srebf2, Galr1, Spred3, Kdm4b, Gramd1a, Eef1b2, Atg9b, Clec10a,
Ptprn, Olfm2, Pdlim7, Gabrb3, Slc35a1, Tsen34, Slc23a2, OR13C8, Ngb, Dpf1, Nop56, Fbxw11, Vkorc1, Slc8a1, Sh3pxd2b, Ppp1r9a, Rnf180, Egr1, Cyb561d2, Txndc12, Cpne6, Pcdhga12, Pde1a, Gch1, Hpcal4,
Hnrnpd, Rab3b, Pld3, Atp8a1, Plpp2, Mbl2, Sbf2, Hpca, Slc44a3, Dcaf7, Kcnk2, Tmem59, Astn1, Pamr1, Gfra3, Mtif2, Prkca, Sspn, Chrna2, Hbs1l, Lratd1, Ebi3, Chmp2a, Srsf3, Ppp1r1a,
Aarsd1, LOC728392, Matk, Hprt1, Fzr1, Pcyox1, Ica1l, Asb4, Hap1, Enox1, Adam11, Marcksl1, Lipc, Gng2, Lrrc7, Trim27, Alkbh3, Avil, Tnfsf13, Prelid1, Sgsm2, Grm7, Kat8, Rpl5, Cwh43,
Crabp2, Baiap3, Hsf2, Ifnar1, Donson, Ripply3, Pfdn5, Bdnf, Pcdh1, Htatip2, Mycbpap, Cmas, Rpl14, Tec, Aldob, Tent5b, Rps23, Prkar2b, Dlx6, Sdf4, Samsn1, Cntnap3, Wnt8a, Dbr1, Avpr1a,
Farp2, Npy1r, Timp2, Pgrmc1, Cacna1e, Scn3b, Zdbf2, Dcp1b, Ugt2b5, Galnt14, Shisa9, Synpr, Adcyap1, Oprm1, Polr1g, Ttc14, Anpep, Kcnj2, ZNF780A, Slc26a5, Spcs2, Crhbp, Col6a2, Tgfb1i1, Eif3h,
Lrrc45, Fcgr2b, Tmem45b, Itga11, Rps25, Dapk1, Fbxo25, Susd2, Parvg, Borcs5, Vps54, Cntnap2, Rxfp3, Dkk3, Mrpl50, Ptp4a3, Pcdh19, Lypd6, Erp44, Gabra4, Arhgap4, B3GNT1, Rpap3, Mospd3, Col25a1,
Cdc14a, Epcam, Rpf2, Kifc2, Nedd8, Prkacb, Htr1a, Snca, Bhlhb9, C5ORF30, Slc24a3, Trp53bp1, Flot2, Necab2, Cdkn2c, Tmem50a, Il1rapl1, Copz2, Fxyd7, Fancl, Ddx39b, Vwa5a, Tapbpl, Ccne2, Camk2a,
Herc1, Cnga4, Kcna5, Fah, Stmn1, L1cam, Prrc2b, Fndc3a, Cacna2d1, Stard3nl, Slc33a2, Psd, Txndc17, Znrf1, Stx1a, Gpr85, Unc13a, Usp11, Arnt2, Gpx3, Npas1, Map2k4, Zmym3, Cdh13, Brd8

Gene list: cerebellar nuclei of CbH
